# hsa-miR-3127-3p

Organism: Homo sapiens
Source: Harmonizome dataset TargetScan Predicted Conserved microRNA Targets
Set type: microRNA
Association: target gene-microRNA associations predicted using conserved miRNA seed sequences
Measurement: association by computational motif search

Genes (222):
CPLX2, ZBTB47, SINHCAF, MIP, KLHL14, TRIM65, LRFN2, CCDC120, LEPR, TPBG, CELF1, PPM1A, XKR6, ZNF503, HOXC9, EI24, PAFAH1B2, AKAP19, HMGXB3, STK38, CELF6, STARD7, FOXG1, ST6GALNAC4, CHRNE,
TBC1D22B, C19orf38, POU2F1, MDFI, NFIA, UBE2R2, PLPPR5, NFAT5, TTC17, KPNA6, PRPF19, CDH24, CNKSR2, PLK2, CACNB2, FBXO44, LIN54, SEMA4C, TCF20, DHCR24, DNAJC30, RNFT2, CDYL2, ENSA, LRATD2,
RASL12, ARFIP2, SGSM3, MARK2, CHD2, TNPO2, TMUB2, NOTCH2, LSAMP, VGLL4, ADAMTS4, PIKFYVE, TSPAN11, CADM4, FOSL2, KDM4A, RGS16, WNT3, MAML1, VWA1, MEX3A, MGAT4A, NFE2L1, EPB41L1, VKORC1L1,
NPR3, HS2ST1, SCAI, CACNA1C, SLC6A9, ZFHX2, IP6K1, NUMBL, MPP2, HP1BP3, TRPC5, WDR81, ZFP36L1, SPTLC2, NTRK3, DDX3X, CNBP, PDCD4, FOXJ2, HDDC3, ZMYM3, THRA, PPP3R1, CAVIN1, KCTD5,
UBE2K, GNPNAT1, SLC2A4, HECTD3, ZNF664, UBE2M, NDRG3, TSPAN33, PPP1R3B, ATRN, SCAMP5, CHST3, TENT5C, ZEB2, CARHSP1, CAMKK2, HSP90AA1, PPM1H, OTUD7B, FBRS, SRRM2, POLR3D, KDM6B, TMEM37, MNT,
KDM5A, PTEN, EPHB4, RBBP4, HBP1, FBXL16, PROX1, ZNF385A, HEXIM1, IFFO2, DCX, FAM53C, FXR1, DAAM2, GALNT16, MARCHF9, APLN, FAM222A, TBC1D10B, IKZF2, SEMA3F, FAT3, TOB2, IGF2BP1, SLC12A6,
TRA2B, COPS6, PIM3, BARHL1, ZNF182, UPF1, HLF, RAB11FIP5, HNRNPA3, GLIS2, TRNP1, CELF3, DPYSL3, GDI1, NSD2, ARHGAP23, ESPN, MYO10, SMARCD1, FAM135B, PELI3, ERF, PLEKHA6, ADGRA2, TSPAN9,
FOXN3, FIGNL2, DSTYK, TBKBP1, NPLOC4, LPCAT3, TULP4, GRB10, BNC2, ELAVL3, SLC16A2, USP12, MEF2D, PAN3, SYT2, LRCH4, IL16, TMEM86A, DEF8, PLEKHB1, ADCY6, ADGRL1, RMND5A, SLC26A2, HSPB7,
PCDH19, KDM2A, CDHR3, KMT2D, ANKRD52, NFIB, IGF2, CACNG2, TET3, GLDN, SRGAP3, SRSF1, ADAT2, MCTS1, MAF, PRELP, WASF2, DCLRE1B, CYB561D1, SYNGR1, TRABD2B, NDST1

Link: http://www.targetscan.org/cgi-bin/targetscan/vert_70/targetscan.cgi?mirg=hsa-miR-3127-3p
